# Breast

Organism: Mus musculus
Source: miEAA, miRWalk Organs mature

microRNAs (7):
- mmu-miR-10b-5p
- mmu-miR-155-5p
- mmu-miR-200b-3p
- mmu-miR-200c-3p
- mmu-miR-21a-5p
- mmu-miR-24-2-5p
- mmu-miR-465a-5p
